microRNA set: NONHSAG021100
Species: Homo sapiens
Database: miEAA, NPInter precursor

microRNAs (1):
hsa-mir-150
